Set: PCa signatures
Species: Homo sapiens
Database: Enrichr library Enrichr Users Contributed Lists 2020
Set type: gene lists contributed by users
Resource: https://maayanlab.cloud/Enrichr

Genes (14):
MGAT4B, TNPO2, USP35, ARIH2, RFC5, PLCB3, FUS, POLM, TRIM65, MUS81, LUC7L2, ZNF354A, WDR5, DUSP7
